Disease: Peripheral arterial stenosis
Species: Homo sapiens
Database: DisGeNET, all sources
UMLS: C4025272
Class: Disease or Syndrome

Score 0.1 to 0.3 (29):
- PCSK9 (proprotein convertase subtilisin/kexin type 9)
- APOE (apolipoprotein E)
- ACTA2 (actin alpha 2, smooth muscle)
- AGXT (alanine--glyoxylate aminotransferase)
- APOB (apolipoprotein B)
- ELN (elastin)
- FBN1 (fibrillin 1)
- FOXE3 (forkhead box E3)
- JAK2 (Janus kinase 2)
- LDLR (low density lipoprotein receptor)
- LMNA (lamin A/C)
- LOX (lysyl oxidase)
- SMAD3 (SMAD family member 3)
- MAT2A (methionine adenosyltransferase 2A)
- MPL (MPL proto-oncogene, thrombopoietin receptor)
- MYH11 (myosin heavy chain 11)
- MYLK (myosin light chain kinase)
- PRKG1 (protein kinase cGMP-dependent 1)
- TGFB2 (transforming growth factor beta 2)
- TGFB3 (transforming growth factor beta 3)
- TGFBR1 (transforming growth factor beta receptor 1)
- TGFBR2 (transforming growth factor beta receptor 2)
- THPO (thrombopoietin)
- MFAP5 (microfibril associated protein 5)
- PADI4 (peptidyl arginine deiminase 4)
- LDLRAP1 (low density lipoprotein receptor adaptor protein 1)
- ABCG5 (ATP binding cassette subfamily G member 5)
- ABCG8 (ATP binding cassette subfamily G member 8)
- DHX40 (DEAH-box helicase 40)

Score below 0.1, mostly text-mined (95):
VEGFA CRP IL6 P2RY12 ADA ARSA ACE F2R LGALS3 S100A9 SLC5A2 TNF RETN ADRB2 AGER ALB ANGPT2 AR BCL2 BLM CEBPA CHI3L1 CHRNA3 CHRNB4 DAPK3
DECR1 DUSP5 EDN1 EDNRA MARK2 ENG F10 FABP4 FGF1 GIP HGF HIF1A HMGB1 IL10 IL18 KNG1 LPA LPL MFAP4 MMP2 MYB NOS3 NPPC NPR3 NUCB2
TNFRSF11B FURIN SERPINA5 ABCB1 PON3 PTGS1 RBBP6 REN CCL2 CXCL12 SELP SFTPD SHBG TAC1 VCAM1 WRN CUBN PRKRA NR1I2 SELENBP1 IL33R GDF15 NR1H4 ABCB6 FBLN5
PPARGC1A PADI2 TRS-AGA2-3 SOSTDC1 FGF21 BFAR FXYD5 CCHCR1 CHDH ZNF415 ANGPTL8 SLC52A2 ANGPTL6 ANTXR1 ZGPAT PWAR1 TET3 COPD MIRLET7G MIR140
